Organism: Homo sapiens
Source: CellMarker 2.0
Tissue: Kidney
Condition: Renal Cell Carcinoma

Marker genes (5):
- CD3D (CD3 delta subunit of T-cell receptor complex): experiment (PMID 30093597)
- CD8A (CD8 subunit alpha): experiment (PMID 30093597)
- GNLY (granulysin): experiment (PMID 30093597)
- PRF1 (perforin 1): experiment (PMID 30093597)
- TRGC2 (T cell receptor gamma constant 2): experiment (PMID 30093597)

Cell type: Natural killer T (NKT) cell, Kidney, Renal Cell Carcinoma
Cell Ontology: CL:0000623
Papers: Single-cell transcriptomes from human kidneys reveal the cellular identity of renal tumors. Science (New York, N.Y.) 2018 (PMID 30093597)
